endomembrane system organization
Macaca mulatta, Gene Ontology annotations

A process that is carried out at the cellular level which results in the assembly, arrangement of constituent parts, or disassembly of the endomembrane system.

Identifier: GO:0010256
Synonyms: endomembrane organization; endomembrane system organisation
Parent terms: is a cellular component organization
Child terms with annotated genes: nuclear envelope organization (41); plasma membrane organization (99); endoplasmic reticulum organization (69); Golgi organization (112); endosome organization (54); secretory granule organization (29); synaptic vesicle membrane organization (14)
Aspect: biological process
Further genes annotated only to more specific terms: 381
Evidence codes: IBA biological aspect of ancestor; IEA electronic annotation

Genes annotated directly (4):
- ARFGEF1 (ADP ribosylation factor guanine nucleotide exchange factor 1): involved in, IEA
- ARFGEF2 (ADP ribosylation factor guanine nucleotide exchange factor 2): involved in, IEA
- SEC23IP (SEC23 interacting protein): involved in, IEA
- VMP1 (vacuole membrane protein 1): involved in, IBA
